# oligosaccharide catabolic process

Organism: Bos taurus
Source: Gene Ontology annotations
Aspect: biological process
Evidence codes: IBA biological aspect of ancestor; IEA electronic annotation; ISS sequence or structural similarity

The chemical reactions and pathways resulting in the breakdown of oligosaccharides, molecules with between two and (about) 20 monosaccharide residues connected by glycosidic linkages.

Genes annotated directly (6):
- CTBS (chitobiase): involved in, IBA
- NEU4 (neuraminidase 4): involved in, IBA; IEA
- NEU1 (neuraminidase 1): involved in, ISS; IBA; IEA
- NEU2 (neuraminidase 2): involved in, IBA; IEA
- NEU3 (neuraminidase 3): involved in, IBA
- MAN2C1 (mannosidase alpha class 2C member 1): involved in, IBA

Further genes annotated to more specific terms (3):
- TREH (trehalase)
- LCT (lactase)
- SI (sucrase-isomaltase)

Identifier: GO:0009313
Synonyms: oligosaccharide breakdown; oligosaccharide catabolism; oligosaccharide degradation
Parent terms: is a oligosaccharide metabolic process; is a carbohydrate catabolic process
Child terms with annotated genes: disaccharide catabolic process (3)
